Organism: Candidozyma auris
Source: Gene Ontology annotations
Aspect: cellular component
Evidence codes: IEA electronic annotation

Genes annotated directly: located in, IEA (13):
B9J08_002064, RAD51, B9J08_001348, B9J08_000155, CJI97_003140, CJI97_001029, B9J08_003855, B9J08_001009, CJI97_002255, B9J08_004086, B9J08_001230, B9J08_001282, B9J08_001890

Further genes annotated to more specific terms (52):
B9J08_005042 B9J08_002072 CJI97_002773 B9J08_004426 B9J08_005202 B9J08_003969 B9J08_002403 B9J08_003207 CJI97_005285 B9J08_000074 B9J08_001130 B9J08_001040 B9J08_003368 CJI97_000452 B9J08_004258 B9J08_000133 CJI97_000802 B9J08_002059 GLC7 B9J08_003381 B9J08_003034 B9J08_003757 B9J08_003426 B9J08_004881 B9J08_004934
B9J08_003239 B9J08_003814 B9J08_003398 CJI97_000135 B9J08_002917 B9J08_002720 CJI97_002797 B9J08_000130 B9J08_001173 B9J08_002521 RPB2 B9J08_001236 B9J08_001141 B9J08_002472 B9J08_003424 B9J08_005144 CJI97_000623 B9J08_004853 B9J08_005053 B9J08_004970 CJI97_004054 B9J08_001868 B9J08_000309 B9J08_000752 B9J08_001435
B9J08_002137 B9J08_001557

GO term: chromosome, centromeric region
The region of a chromosome that includes the centromeric DNA and associated proteins. In monocentric chromosomes, this region corresponds to a single area of the chromosome, whereas in holocentric chromosomes, it is evenly distributed along the chromosome.
Identifier: GO:0000775
Synonyms: centromere complex; chromosome, centric region
Parent terms: is a chromosomal region
Child terms with annotated genes: condensed chromosome, centromeric region (34); pericentric heterochromatin (17); chromosome, centromeric core domain (8)
